# autosomal recessive nonsyndromic deafness 16

Organism: Rattus norvegicus
Source: Alliance of Genome Resources disease annotations
Evidence codes: IEA electronic annotation

An autosomal recessive nonsyndromic deafness that is characterized by prelingual onset with severe to profound, stable hearing loss and has material basis in mutation in the STRC gene on chromosome 15q15.

Associated genes (1):
- Strc (stereocilin): implicated via orthology, IEA based on STRC (Hsa), Strc (Mmu)

Identifier: DOID:0110471
Synonyms: autosomal recessive deafness 16; AUTOSOMAL RECESSIVE NONSYNDROMIC HEARING LOSS 16; DFNB16; STRC-RELATED CONDITION; STRC-RELATED DISORDERS
Parent terms: is a autosomal recessive nonsyndromic deafness
